Organism: Homo sapiens
Source: Harmonizome dataset DisGeNET Gene-Disease Associations
Set type: disease
Association: gene-disease associations curated from genetic association studies
Measurement: genetic association by data aggregation from genome-wide association and other genetic association studies

Genes (13):
- CX3CR1 (C-X3-C motif chemokine receptor 1)
- CXCL17 (C-X-C motif chemokine ligand 17)
- NHS (NHS actin remodeling regulator)
- SMS (spermine synthase)
- HSP90AA1 (heat shock protein 90 alpha family class A member 1)
- ALB (albumin)
- S100A9 (S100 calcium binding protein A9)
- VEGFC (vascular endothelial growth factor C)
- CX3CL1 (C-X3-C motif chemokine ligand 1)
- SLC6A8 (solute carrier family 6 member 8)
- CALCR (calcitonin receptor)
- EGFR (epidermal growth factor receptor)
- CALR (calreticulin)

Gene set: Secondary Malignant Neoplasm Of Vertebral Column
Link: https://www.disgenet.org/browser/0/1/0/C0684550
